Phenotype: Atrioventricular dissociation
Species: Homo sapiens
Database: Human Phenotype Ontology gene annotations
Description: Atrioventricular (AV) dissociation is present if the atria and the ventricles are under the control of two separate pacemakers. AV dissociation can occur in the absence of a primary AV conduction disturbance.
Identifier: HP:0011709
Parent terms: is a Abnormal atrioventricular conduction

Genes with this phenotype in their diseases (1):
- TBX5 (T-box transcription factor 5): Holt-Oram syndrome (OMIM:142900, 1/1)
